Organism: Homo sapiens
Source: Harmonizome dataset GO Biological Process Annotations 2025
Set type: biological process
Association: gene-biological process associations from curated gene annotations
Measurement: association by literature curation

Genes (35):
ADD1 ADD2 AIF1 AIF1L BAIAP2 BAIAP2L1 BAIAP2L2 CALD1 CORO1B DMTN DNM2 DPYSL3 EPS8 ESPN ESPNL EZR FAM107A FSCN1 FSCN2 FSCN3 LIMA1 LIMD2 MICAL1 MYO1B NEDD9
PAWR PLS1 PLS3 RFLNA RFLNB RHOD SHROOM1 SHROOM2 TOX4 USH1C

Set: actin filament bundle organization
A process that results in the assembly, arrangement of constituent parts, or disassembly of an actin filament bundle. (Gene Ontology, GO_0061572)
Link: http://amigo.geneontology.org/amigo/term/GO:0061572
